PMC5983834 F4
Homo sapiens, Enrichr library PFOCR Pathways 2023

Study: PMC5983834
Set type: genes read from a pathway figure of a published paper
Resource: https://pfocr.wikipathways.org/

Genes (11):
- PTEN (phosphatase and tensin homolog)
- CD19 (CD19 molecule)
- MTOR (mechanistic target of rapamycin kinase)
- RHEB (Ras homolog, mTORC1 binding)
- MDM2 (MDM2 proto-oncogene)
- TSC2 (TSC complex subunit 2)
- RXRA (retinoid X receptor alpha)
- BAD (BCL2 associated agonist of cell death)
- BCR (BCR activator of RhoGEF and GTPase)
- SYK (spleen associated tyrosine kinase)
- RBL2 (RB transcriptional corepressor like 2)
